positive regulation of protein localization to plasma membrane
Mus musculus, Gene Ontology annotations

Any process that activates or increases the frequency, rate or extent of protein localization to plasma membrane.

Identifier: GO:1903078
Synonyms: positive regulation of protein localisation in plasma membrane; positive regulation of protein localization in plasma membrane; up regulation of protein localisation in plasma membrane; up regulation of protein localization in plasma membrane; up regulation of protein localization to plasma membrane; up-regulation of protein localisation in plasma membrane
Parent terms: is a regulation of protein localization to plasma membrane; is a positive regulation of protein localization to cell periphery; is a positive regulation of protein localization to membrane
Regulates: positively regulates protein localization to plasma membrane
Child terms with annotated genes: positive regulation of Golgi to plasma membrane protein transport (5); positive regulation of endosome to plasma membrane protein transport (3)
Aspect: biological process
Evidence codes: IBA biological aspect of ancestor; IDA direct assay; IEA electronic annotation; IGI genetic interaction; IMP mutant phenotype; ISO sequence orthology; ISS sequence or structural similarity

Genes annotated directly (24):
- Pdpk1 (3-phosphoinositide dependent protein kinase 1): involved in, IEA
- Cd36 (CD36 molecule): acts upstream of or within, ISO
- Ptpn9 (protein tyrosine phosphatase, non-receptor type 9): acts upstream of or within, ISO PMID:27655914
- Zdhhc5 (zinc finger, DHHC domain containing 5): involved in, IMP PMID:31649195; IEA; ISO
- Dsg1c (desmoglein 1 gamma): involved in, ISS; ISO
- Vil1 (villin 1): involved in, IGI with Ezr, Pls1 (occurs in enterocyte; occurs in brush border; has input Myo1a) PMID:22114352
- Cib1 (calcium and integrin binding 1): involved in, IMP PMID:20639889; IBA; ISO
- Nrxn1 (neurexin I): involved in, IDA PMID:19098102
- Clip3 (CAP-GLY domain containing linker protein 3): involved in, IDA PMID:19139280
- Stac3 (SH3 and cysteine rich domain 3): involved in, IMP PMID:27621462; IMP PMID:29467163; IBA; IEA
- Pkp1 (plakophilin 1): involved in, IMP PMID:28507225; IMP PMID:30949721
- Pls1 (plastin 1 (I-isoform)): involved in, IGI with Ezr, Vil1 (occurs in enterocyte; occurs in brush border; has input Myo1a) PMID:22114352; IMP (occurs in enterocyte; results in development of brush border; has input Lctl; has input Sis; has input Slc15a1) PMID:22114352
- Sorbs1 (sorbin and SH3 domain containing 1): involved in, IMP PMID:11001060
- Rer1 (retention in endoplasmic reticulum sorting receptor 1): acts upstream of or within, IMP PMID:21187406
- Tnf (tumor necrosis factor): involved in, IMP (has input Gria1; has target end location synaptic membrane; occurs in hippocampal neuron) PMID:16547515; ISO; IEA
- Arf6 (ARF GTPase 6): involved in, IDA PMID:16751103
- Prnp (prion protein): involved in, IMP (has input ComplexPortal:CPX-1134; occurs in membrane raft) PMID:23386614; ISO; IEA
- Stac (src homology three (SH3) and cysteine rich domain): involved in, IMP PMID:27149520; IMP PMID:29467163; IBA; IEA
- Stac2 (SH3 and cysteine rich domain 2): involved in, IMP PMID:29467163; IBA; IEA
- Sqstm1 (sequestosome 1): involved in, IMP (has input Gria1) PMID:19004011
- Ezr (ezrin): involved in, IGI with Pls1, Vil1 (occurs in enterocyte; occurs in brush border; has input Myo1a) PMID:22114352
- Lyn (Lyn proto-oncogene, Src family tyrosine kinase): acts upstream of or within, ISO
- Wnt3a (WNT family member 3A): involved in, IDA (has input UniProtKB:Q5S007) PMID:22899650
- Prkci (protein kinase C, iota): involved in, IMP PMID:9819385

Genes annotated directly: involved in, IEA; ISO (15):
- Pgrmc1 (progesterone receptor membrane component 1)
- Rangrf (RAN guanine nucleotide release factor)
- Kif5b (kinesin family member 5B)
- Stx4a (syntaxin 4A (placental))
- Trem2 (triggering receptor expressed on myeloid cells 2)
- Stx3 (syntaxin 3)
- Nkd2 (naked cuticle 2)
- Egfr (epidermal growth factor receptor)
- Sptbn1 (spectrin beta, non-erythrocytic 1)
- Dlg1 (discs large MAGUK scaffold protein 1)
- Prkaca (protein kinase, cAMP dependent, catalytic, alpha)
- Akt1 (Akt serine/threonine kinase 1)
- Cnpy4 (canopy FGF signaling regulator 4)
- Atp2b4 (ATPase, Ca++ transporting, plasma membrane 4)
- Agr2 (anterior gradient 2)

Genes annotated directly: involved in, ISO (12):
- Lgals3 (lectin, galactose binding, soluble 3)
- Dsg1a (desmoglein 1 alpha)
- Dpp10 (dipeptidylpeptidase 10)
- Dpp6 (dipeptidylpeptidase 6)
- Epha3 (Eph receptor A3)
- Akap5 (A kinase anchor protein 5)
- Myo5a (myosin VA)
- Dsg1b (desmoglein 1 beta)
- Ephb2 (Eph receptor B2)
- Ephb1 (Eph receptor B1)
- Myo5b (myosin VB)
- Grip1 (glutamate receptor interacting protein 1)

Genes annotated directly: involved in, ISO; IEA (6):
- Actr3 (ARP3 actin-related protein 3)
- Kcnj11 (potassium inwardly rectifying channel, subfamily J, member 11)
- Lrp1 (low density lipoprotein receptor-related protein 1)
- Ppp1r9b (protein phosphatase 1, regulatory subunit 9B)
- Rab11a (RAB11A, member RAS oncogene family)
- Rab11fip2 (RAB11 family interacting protein 2 (class I))

Genes annotated directly: involved in, ISS; IEA; ISO (8):
- Arhgef16 (Rho guanine nucleotide exchange factor 16)
- Epha2 (Eph receptor A2)
- Gper1 (G protein-coupled estrogen receptor 1)
- Itga3 (integrin alpha 3)
- Itgb1 (integrin beta 1 (fibronectin receptor beta))
- Ramp3 (receptor (calcitonin) activity modifying protein 3)
- Rhog (ras homolog family member G)
- Wnk3 (WNK lysine deficient protein kinase 3)

Further genes annotated to more specific terms (7):
Acsl3, Atp2c1, Cln3, Cnst, Commd1, Rack1, Zdhhc2
